# PMC7585942-mmc5.xlsx-RBM10 OE downregulated-Supplementary Table S5 RBM10-mediated Gene Expression Changes In BEAS-2B And PC9 Cells Cutoff P 0 05 log2FoldChange 1 KD Knockdown OE Overexpression AR

Organism: Homo sapiens
Source: Enrichr library Rummagene transcription factors
Set type: gene sets mined from supplementary tables of open-access papers
Resource: https://rummagene.com/

Genes (31):
ABCB6 ADA ADCY3 ALDH1L1 ANAPC5 APEH CPNE1 DOCK1 EPHB2 FKBP5 GAREM2 GFPT2 HDAC4 HYI IMPA2 JPH1 KRT6A KRT6B KRT6C MAGEC2 MORC4 MYO19 NPM3 OAS3 RNASET2
RTKN SHMT2 SLAIN1 TIMELESS TMEM106C ZDHHC14

Study: PMC7585942
